Set: malignant neoplasm of breast staging
Species: Homo sapiens
Database: Enrichr library DisGeNET
Set type: genes associated with a disease
Resource: https://www.disgenet.org

Genes (19):
NMI, SCGB1D2, CYP19A1, SIX1, GSTP1, BRCA2, ESR1, CCND1, VCAM1, BRCA1, PIP, TP53, BECN1, MIR378A, ZNF217, RUNX1, TRPS1, BIRC5, SHARPIN
